Organism: Sus scrofa
Source: Gene Ontology annotations
Aspect: biological process
Evidence codes: IBA biological aspect of ancestor; IEA electronic annotation; ISS sequence or structural similarity

Genes annotated directly (1):
- H1-8 (H1.8 linker histone): involved in, ISS

Genes annotated directly: involved in, IEA (20):
- A0A287B214
- CGGBP1 (CGG triplet repeat binding protein 1)
- GLMN (glomulin, FKBP associated protein)
- KAT8 (lysine acetyltransferase 8)
- KDM1B (lysine demethylase 1B)
- KDM5A (lysine demethylase 5A)
- KMT2A (lysine methyltransferase 2A)
- KMT2E (lysine methyltransferase 2E (inactive))
- MECP2 (methyl-CpG binding protein 2)
- MSL2 (MSL complex subunit 2)
- MTF2 (metal response element binding transcription factor 2)
- NAP1L2 (nucleosome assembly protein 1 like 2)
- PHB1 (prohibitin 1)
- PHF19 (PHD finger protein 19)
- RNF8 (ring finger protein 8)
- SIRT2 (sirtuin 2)
- SIRT7 (sirtuin 7)
- TDG (thymine DNA glycosylase)
- TET1 (tet methylcytosine dioxygenase 1)
- TET3 (tet methylcytosine dioxygenase 3)

Genes annotated directly: involved in, IBA (8):
METTL23, HDAC3, KDM1A, HDAC9, HDAC11, EHMT1, HDAC4, EHMT2

Further genes annotated to more specific terms (154):
A0A286ZL75, A0A287A1S9, A0A5G2QN49, A0A8W4F948, A0A8W4FQI9, AICDA, ALKBH1, ALKBH4, APEX1, APOBEC1, APOBEC2, ARB2A, ARID5B, ASH2L, ATAD2, ATAD2B, ATF2, ATF7IP, ATRX, BAHD1, BEND3, BRD7, C6H19orf84, CBX1, CDYL,
CENPV, CHEK1, CREBZF, CTCFL, DAXX, DCAF13, DDX4, DNMT1, DNMT3A, DNMT3L, DOT1L, DPY30, EGR1, EP300, FAM47E, FKBP6, G2E3, GABRB3, GLYR1, H1-0, H2AB2, H2AC1, H2AC12, H2AC14, H2AC18,
H2AC20, H2AC21, H2AC25, H2AC4, H2AC6, H2AC7, H2AJ, H2AL1Q, H2AX, H2AZ1, H2AZ2, HAT1, HDAC1, HDAC2, HDAC6, HELLS, HEMK2, HMGA2, JARID2, KAT7, KMT5A, LMNA, LMNB1, LOC100522163, LOC100624295,
LOC100624836, LOC102165761, LRIF1, MACROH2A1, MACROH2A2, MBD1, MBD2, MBD3, MEN1, METTL3, MORC2, MPHOSPH8, MTA1, MYOCD, NRDE2, PADI2, PCID2, PHF1, PHF2, PIWIL1, PIWIL2, PPHLN1, PPM1D, PRMT3, PRMT7,
RB1, RBBP5, RBM14, RBM15B, RIF1, RLIM, RRP8, RSF1, SAMD7, SETDB1, SIN3A, SIRT6, SMARCA1, SMARCA4, SMARCA5, SMARCAD1, SMARCB1, SMARCD1, SMCHD1, SMYD5, SPHK2, SPI1, SPOCD1, SPTY2D1, STBD1,
STPG4, SUV39H1, SUV39H2, SUZ12, TASOR, TASOR2, TDRD1, TDRD3, TDRD5, TDRD9, TFAP2C, TNP1, TNRC18, TRIM28, TRIM37, TRMT112, UBR2, UBR5, UHRF1, UHRF2, USP7, VPS72, YTHDC1, ZDBF2, ZNF304,
ZNF445, ZNF512, ZNFX1, ZNHIT1

GO term: epigenetic regulation of gene expression
A process that modulates the frequency, rate or extent of gene expression through chromatin remodeling either by modifying higher order chromatin fiber structure, nucleosomal histones, or cytosine methylation of DNA. Once established, this regulation may be maintained over many cell divisions. It can also be heritable in the absence of the instigating signal.
Identifier: GO:0040029
Synonyms: regulation of gene expression, epigenetic
Parent terms: is a chromatin remodeling; is a regulation of gene expression
Child terms with annotated genes: sex-chromosome dosage compensation (10); epigenetic programming of gene expression (11); negative regulation of gene expression, epigenetic (121); positive regulation of gene expression, epigenetic (40)
